positive regulation of fever generation by positive regulation of prostaglandin secretion
Homo sapiens, Gene Ontology annotations

Any process that increases the rate or extent of fever generation via positive regulation of the frequency, rate or extent of the regulated release of a prostaglandin from a cell.

Identifier: GO:0071812
Parent terms: is a positive regulation of fever generation; is a positive regulation of prostaglandin secretion
Aspect: biological process
Evidence codes: IEA electronic annotation; ISS sequence or structural similarity

Genes annotated directly (2):
- TNFSF11 (TNF superfamily member 11): involved in, IEA; ISS PMID:19940926
- TNFRSF11A (TNF receptor superfamily member 11a): involved in, IEA; ISS PMID:19940926
